protein lysine delactylase activity
Mus musculus, Gene Ontology annotations

Catalysis of the reaction: H2O + N6-lactoyl-L-lysyl-[protein] = (S)-lactate + L-lysyl-[protein].

Identifier: GO:0160216
Parent terms: is a catalytic activity, acting on a protein; is a deacylase activity
Aspect: molecular function
Evidence codes: IEA electronic annotation; ISO sequence orthology; ISS sequence or structural similarity

Genes annotated directly (3):
- Hdac3 (histone deacetylase 3): enables, ISS; IEA; ISO
- Hdac2 (histone deacetylase 2): enables, ISS; IEA; ISO
- Hdac1 (histone deacetylase 1): enables, ISS; IEA; ISO
